# positive regulation of dopamine receptor signaling pathway

Organism: Mus musculus
Source: Gene Ontology annotations
Aspect: biological process
Evidence codes: IEA electronic annotation; IMP mutant phenotype; ISO sequence orthology; ISS sequence or structural similarity

Any process that activates or increases the frequency, rate or extent of the dopamine receptor protein signaling pathway. A dopamine receptor signaling pathway is the series of molecular signals generated as a consequence of a dopamine receptor binding to one of its physiological ligands.

Genes annotated directly (4):
- Cav2 (caveolin 2): involved in, IEA; ISO; ISS PMID:15569306
- Drd3 (dopamine receptor D3): acts upstream of or within, IMP (positively regulates G protein-coupled dopamine receptor signaling pathway) PMID:15016423
- Lrrk2 (leucine-rich repeat kinase 2): involved in, IEA; ISO
- Vps35 (VPS35 retromer complex component): involved in, IEA; ISO

Further genes annotated to more specific terms (1):
Prmt5

Identifier: GO:0060161
Synonyms: positive regulation of dopamine receptor signalling pathway
Parent terms: is a positive regulation of G protein-coupled receptor signaling pathway; is a regulation of dopamine receptor signaling pathway
Regulates: positively regulates G protein-coupled dopamine receptor signaling pathway
Child terms with annotated genes: positive regulation of adenylate cyclase-inhibiting dopamine receptor signaling pathway (1)
